# MP:0003235 abnormal alisphenoid bone morphology

Organism: Mus musculus
Source: Enrichr library MGI Mammalian Phenotype 2017
Set type: genes associated with a phenotype

Genes (11):
- Ednra (endothelin receptor type A)
- Dlx5 (distal-less homeobox 5)
- Fgfr1 (fibroblast growth factor receptor 1)
- Foxc2 (forkhead box C2)
- Otx2 (orthodenticle homeobox 2)
- Rara (retinoic acid receptor, alpha)
- Gja1 (gap junction protein, alpha 1)
- Dlx6 (distal-less homeobox 6)
- Dlx2 (distal-less homeobox 2)
- Gsc (goosecoid homeobox)
- Bmp7 (bone morphogenetic protein 7)
